Organism: Homo sapiens
Source: Enrichr library Rummagene transcription factors
Set type: gene sets mined from supplementary tables of open-access papers
Resource: https://rummagene.com/

Genes (57):
ANKRD40, APPBP2, ARHGDIA, ATL2, AXL, BAZ2B, BCAT2, BCL11A, BIN1, BRD4, CARM1, CBX1, CHD9, COLEC12, DNAJB1, DYRK1B, FAM117A, FBXL19, GALNT1, IGF2BP1, KCNJ2, KIF1C, LSM14A, MAP2K3, MAP3K2,
MAP3K3, MMP15, MRTFB, MYO1C, NCBP3, NUTF2, PHAF1, PITPNC1, PLD3, PMP22, POU2F2, PTBP1, RAB34, RAB40A, RAB40AL, RAB40B, RAB8A, RELCH, SDC1, SMAD4, SMARCD2, SOS1, SPAG9, TAF4B, TANC2,
UBE2Z, UBN1, UHRF1, ULK2, ZBTB4, ZDHHC7, ZNF880

Set: PMC9013323-13577 2022 685 MOESM7 ESM.docx-3-ZFHX3 ZFHX3
Study: PMC9013323
